PMC4496176-oncotarget-06-8687-s002.xls-breast down-regulated-Unnamed 29
Homo sapiens, Enrichr library Rummagene signatures

Study: PMC4496176
Set type: gene sets mined from supplementary tables of open-access papers
Resource: https://rummagene.com/

Labelled down (48):
DOLK MGAT4A ST6GAL2 B4GALT1 ST6GAL1 ALG2 MOGS MGAT3 MGAT4C ALG1 ALG10B STT3B MAN1A2 MAN1C1 ALG6 RFT1 DPM3 MGAT4B ALG10 MAN2A1 MAN1A1 DPM1 FUT8 MGAT5 GANAB
MAN1B1 DAD1 STT3A DPM2 MGAT2 ALG1L2 RPN2 ALG12 DPAGT1 ALG8 RPN1 B4GALT2 ALG14 DDOST MGAT1 ALG13 DOLPP1 ALG3 ALG5 B4GALT3 TUSC3 MAN2A2 MGAT5B
